Organism: Drosophila melanogaster
Source: FlyEnrichr library GO Cellular Component 2018
Set type: genes annotated to a Gene Ontology cellular component

Genes (26):
- nop5 (nop5)
- Pop5 (POP5 ribonuclease P/MRP subunit)
- CG10909 (uncharacterized protein)
- Polr1D (RNA polymerase I and III subunit D)
- Pop4 (POP4 ribonuclease P/MRP subunit)
- Nop56 (Nop56)
- Coq2 (Coenzyme Q biosynthesis protein 2)
- Rpp30 (RNaseP protein p30)
- Polr1F (RNA polymerase I subunit F)
- Rpp20 (Ribonuclease P protein subunit p20)
- Polr1E (RNA polymerase I subunit E)
- Polr1A (RNA polymerase I subunit A)
- Polr2L (RNA polymerase II, I and III subunit L)
- Rpp21 (Ribonuclease P/MRP subunit p21)
- Pop1 (POP1 ribonuclease P/MRP subunit)
- Polr1H (RNA polymerase I subunit H)
- Fib (Fibrillarin)
- Polr1B (RNA polymerase I subunit B)
- Polr2E (RNA polymerase II, I and III subunit E)
- Polr1C (RNA polymerase I and III subunit C)
- Polr2F (RNA polymerase II, I and III subunit F)
- hoip (hoi-polloi)
- U3-55K (U3 small nuclear riboprotein factor 55K)
- Polr2H (RNA polymerase II, I and III subunit H)
- Ns1 (Nucleostemin 1)
- Polr2K (RNA polymerase II, I and III subunit K)

Set: nucleolar part (GO:0044452)
